# histamine receptor activity

Organism: Sus scrofa
Source: Gene Ontology annotations
Aspect: molecular function
Evidence codes: IBA biological aspect of ancestor; IEA electronic annotation

Combining with histamine to initiate a change in cell activity. Histamine is a physiologically active amine, found in plant and animal tissue and released from mast cells as part of an allergic reaction in humans.

Genes annotated directly (4):
- HRH2 (histamine receptor H2): enables, IEA; IBA
- HRH1 (histamine receptor H1): enables, IEA
- HRH3 (histamine receptor H3): enables, IEA; IBA
- HRH4 (histamine receptor H4): enables, IEA

Identifier: GO:0004969
Parent terms: is a G protein-coupled amine receptor activity
